GO term: bipolar cell growth
Species: Candida albicans SC5314
Database: Gene Ontology annotations
Description: The process in which a cell irreversibly increases in size along one axis through simultaneous polarized growth from opposite ends of a cell, resulting in morphogenesis of the cell.
Identifier: GO:0042815
Parent terms: is a unidimensional cell growth
Aspect: biological process
Evidence codes: IEA electronic annotation

Genes annotated directly (1):
- ACF2 (Acf2p): acts upstream of or within, IEA
